btd
Drosophila melanogaster, FlyEnrichr library GO Biological Process 2018

Set type: genes annotated to a Gene Ontology biological process

Genes (142):
- Kr-h1 (Kruppel homolog 1)
- Bap170 (Brahma associated protein 170kD)
- lov (jim lovell)
- psq (pipsqueak)
- Mnn1 (Menin 1)
- Nf-YA (Nuclear factor Y-box A)
- nom (numerous disordered muscles)
- Asx (Additional sex combs)
- Rtf1 (Rtf1)
- kni (knirps)
- CycC (Cyclin C)
- lolal (lola like)
- phtf (phtf)
- CG45071 (uncharacterized protein)
- ken (ken and barbie)
- O-fut2 (O-fucosyltransferase 2)
- Sgf11 (SAGA associated factor 11kDa)
- Mnt (Mnt)
- RAF2 (RING-associated factor 2)
- gce (germ cell-expressed bHLH-PAS)
- gcl (germ cell-less)
- ase (asense)
- NC2alpha (Negative Cofactor 2alpha)
- Eaf (ELL-associated factor)
- CG14667 (uncharacterized protein)
- osa (osa)
- CG1602 (uncharacterized protein)
- TfAP-2 (Transcription factor AP-2)
- Brms1 (BRMS1 transcriptional repressor)
- Nf-YC (Nuclear factor Y-box C)
- CG8765 (uncharacterized protein)
- lig (lingerer)
- BRWD3 (BRWD3)
- lmd (lame duck)
- l(1)sc (lethal of scute)
- O-fut1 (O-fucosyltransferase 1)
- CG8119 (uncharacterized protein)
- knrl (knirps-like)
- Art1 (Arginine methyltransferase 1)
- her (hermaphrodite)
- Sec13 (Secretory 13)
- Spt20 (Spt20)
- fs(1)h (female sterile (1) homeotic)
- CG17803 (uncharacterized protein)
- CG12236 (uncharacterized protein)
- CG7691 (uncharacterized protein)
- p53 (p53)
- nanos (nanos)
- CG7386 (uncharacterized protein)
- Mat1 (Menage a trois 1)
- MrgBP (MRG/MORF4L binding protein)
- CG6118 (uncharacterized protein)
- dmrt99B (doublesex-Mab related 99B)
- Saf-B (Scaffold attachment factor B)
- Hira (hira)
- Nnk (Nicknack)
- E(z) (Enhancer of zeste)
- Kdm3 (Lysine demethylase 3)
- e(y)2b (enhancer of yellow 2b)
- Usp47 (Ubiquitin specific protease 47)
- cyc (cycle)
- CG8319 (uncharacterized protein)
- CG9899 (uncharacterized protein)
- hep (hemipterous)
- pum (pumilio)
- dmrt93B (doublesex-Mab related 93B)
- FoxL1 (Forkhead box L1)
- CG34376 (uncharacterized protein)
- arm (armadillo)
- Bap111 (Brahma associated protein 111kD)
- CG17806 (uncharacterized protein)
- EcR (Ecdysone receptor)
- CG8677 (uncharacterized protein)
- CG12391 (uncharacterized protein)
- Kdm5 (Lysine demethylase 5)
- nonA (no on or off transient A)
- Polr2D (RNA polymerase II subunit D)
- sr (stripe)
- CG7137 (uncharacterized protein)
- not (non-stop)
- ham (hamlet)
- REPTOR-BP (REPTOR-binding partner)
- Brca2 (BRCA2, DNA repair associated)
- CG8478 (uncharacterized protein)
- az2 (az2)
- crol (crooked legs)
- Eip93F (Ecdysone-induced protein 93F)
- Mlf (Myelodysplasia/myeloid leukemia factor)
- CG17801 (uncharacterized protein)
- Pur-alpha (Purine-rich binding protein-alpha)
- mof (males absent on the first)
- Hcf (Host cell factor)
- CG6254 (uncharacterized protein)
- prd (paired)
- alien (alien)
- arx (asterix)
- Nap1 (Nucleosome assembly protein 1)
- Sox102F (Sox102F)
- CG16779 (uncharacterized protein)
- Pdp1 (PAR-domain protein 1)
- pita (pita)
- gem (gemini)
- mTerf3 (mitochondrial transcription termination factor 3)
- run (runt)
- ovo (ovo)
- CG8036 (uncharacterized protein)
- cwo (clockwork orange)
- l(3)neo38 (lethal (3) neo38)
- Fer2 (48 related 2)
- hay (haywire)
- Art2 (Arginine methyltransferase 2)
- jim (jim)
- Awh (Arrowhead)
- Aatf (Apoptosis antagonizing transcription factor)
- Fer3 (48 related 3)
- CG17612 (uncharacterized protein)
- csul (capsuleen)
- mor (moira)
- CG10274 (uncharacterized protein)
- CG6276 (uncharacterized protein)
- ZIPIC (Zinc-finger protein interacting with CP190)
- tx (taxi)
- Dsp1 (Dorsal switch protein 1)
- CG12384 (uncharacterized protein)
- kis (kismet)
- Hinfp (Histone H4 transcription factor)
- sima (similar)
- Ote (Otefin)
- gcm (glial cells missing)
- Ssdp (Sequence-specific single-stranded DNA-binding protein)
- Fer1 (48 related 1)
- vig2 (vig2)
- Deaf1 (Deformed epidermal autoregulatory factor-1)
- croc (crocodile)
- CG13204 (uncharacterized protein)
- dar1 (dendritic arbor reduction 1)
- Nf-YB (Nuclear factor Y-box B)
- Su(Tpl) (Suppressor of Triplolethal)
- E(Pc) (Enhancer of Polycomb)
- Cph (Chronophage)
- so (sine oculis)
- danr (distal antenna-related)
